GO term: RNA topoisomerase activity
Species: Drosophila melanogaster
Database: Gene Ontology annotations
Description: Catalysis of the transient cleavage and passage of individual RNA strands or double helices through one another, resulting a topological transformation in RNA.
Identifier: GO:0140226
Parent terms: is a nucleic acid conformation isomerase activity; is a catalytic activity, acting on RNA
Aspect: molecular function
Evidence codes: IDA direct assay

Genes annotated directly (1):
- Top3beta (Topoisomerase 3beta): enables, IDA PMID:27582462
